Aspergillus awamori: curated Gene Ontology annotations
Source: UniProt-GOA
Evidence codes: EXP inferred from experiment; IDA direct assay; ISS sequence or structural similarity; NAS non-traceable author statement

endoplasmic reticulum lumen (cellular component, GO:0005788)
- bipA (Endoplasmic reticulum chaperone BiP): located in, ISS; located in, NAS PMID:9294262; located in, NAS PMID:9370263

extracellular region (cellular component, GO:0005576)
- inu1 (Extracellular exo-inulinase): located in, EXP PMID:11829749
- abfB (Probable alpha-L-arabinofuranosidase B): located in, ISS
- pepA (Aspergillopepsin-1): located in, ISS
- pgaA (Endopolygalacturonase A): located in, ISS
- pgaII (Endopolygalacturonase II): located in, IDA PMID:10993142
- abfA (Probable alpha-L-arabinofuranosidase A): located in, ISS
- faeA (Feruloyl esterase A): located in, ISS; located in, ISS PMID:9406381

arabinose metabolic process (biological process, GO:0019566)
- abfB: involved in, ISS
- abfA: involved in, ISS

cell wall macromolecule catabolic process (biological process, GO:0016998)
- faeA: involved in, ISS PMID:9406381

pectin catabolic process (biological process, GO:0045490)
- pgaA: involved in, IDA PMID:10945248
- pgaII: involved in, IDA PMID:10993142
- faeA: involved in, ISS PMID:9406381

response to unfolded protein (biological process, GO:0006986)
- bipA: involved in, IDA PMID:9370263; involved in, ISS

xylan catabolic process (biological process, GO:0045493)
- faeA: involved in, ISS PMID:9406381

ATP binding (molecular function, GO:0005524)
- bipA: enables, NAS PMID:9294262

ATP hydrolysis activity (molecular function, GO:0016887)
- bipA: enables, ISS

alpha-L-arabinofuranosidase activity (molecular function, GO:0046556)
- abfB: enables, ISS
- abfA: enables, ISS

feruloyl esterase activity (molecular function, GO:0030600)
- faeA: enables, EXP PMID:15716038; enables, ISS PMID:9406381

fructan beta-fructosidase activity (molecular function, GO:0051669)
- inu1: enables, EXP PMID:15522299; enables, EXP PMID:39357631; enables, EXP PMID:12922166

inositol hexakisphosphate 3-phosphatase activity (molecular function, GO:0016158)
- phyA (Phytase A): enables, EXP PMID:8224894

polygalacturonase activity (molecular function, GO:0004650)
- pgaA: enables, IDA PMID:10945248
- pgaII: enables, IDA PMID:10993142
